# syndromic X-linked intellectual disability Najm type

Organism: Rattus norvegicus
Source: Rat Genome Database disease ontology annotations
Evidence codes: ISO sequence orthology

A syndromic X-linked intellectual disability characterized by severe intellectual disability, microcephaly with pontine and cerebellar hypoplasia that has material basis in heterozygous mutation or deletion in the CASK gene on chromosome Xp11.

Genes annotated directly (1):
- Cask (calcium/calmodulin dependent serine protein kinase): ISO from CTD; ISO from OMIM; ISO from ClinVar PMID:16199547

Identifier: DOID:0060807
Synonyms: intellectual developmental disorder and microcephaly with pontine and cerebellar hypoplasia; Mental Retardation and Microcephaly with Pontine and Cerebellar Hypoplasia; MICPCH; MICPCH syndrome; MRXSNA; syndromic X-linked mental retardation, Najm type
Parent terms: is a syndromic X-linked intellectual disability; is a microcephaly
